LEFT VENTRICLE WALL THICKNESS
Homo sapiens, Enrichr library GWAS Catalog 2025

Set type: genes mapped to variants associated with a trait
Resource: https://www.ebi.ac.uk/gwas

Genes (9):
ALPK3, ARL17A, CASQ2, CDKN1A, FAF1, IGF1R, MYO18B, PXN, SMARCB1
